PMC6126377 F2
Homo sapiens, Enrichr library PFOCR Pathways 2023

Study: PMC6126377
Set type: genes read from a pathway figure of a published paper
Resource: https://pfocr.wikipathways.org/

Genes (11):
IFIT3B, ISG15, TBK1, IFIT1BL1, IFIT1BL2, TREX1, CGAS, IRF3, IFIT3, STAT1, IFIT1
